# PD090964

Organism: Homo sapiens
Source: Probes & Drugs

Targets (4):
- DRD1 (dopamine receptor D1): biochemical pActivity 5.24
- DRD2 (dopamine receptor D2): cellular pActivity 6.16
- DRD3 (dopamine receptor D3): cellular pActivity 7.89
- DRD4 (dopamine receptor D4): cellular pActivity 5.75
